Gene list: ubiquinone metabolic process (GO:0006743)
Species: Caenorhabditis elegans
Database: WormEnrichr library GO Biological Process GeneRIF Predicted zscore
Set type: genes predicted for the term from their co-expression with genes already linked to it

Genes (200):
F40F8.3, C05C8.1, WBGene00015951, C25H3.17, C24H11.5, ndus-8, sedl-1, cri-3, rps-16, tut-1, tomm-22, tald-1, ndua-12, ZC262.5, nuo-2, nhr-96, Y55F3BL.4, atg-10, mrps-12, K07F5.15, W03F9.9, moma-1, aprt-1, K05D4.5, ndx-7,
mif-2, Y95D11A.1, trx-4, mrpl-10, mrpl-48, ucr-1, slc-25A37, psme-3, mrpl-41, C43E11.9, nhr-159, etfa-1, dap-3, mrpl-4, F45F2.9, cps-6, F52C9.3, rip-1, slc-25A10, prdx-3, nduc-2, ndub-11, ZK1098.11, F10E7.6, Y94H6A.12,
C47B2.9, F35H10.6, ucr-11, fbxa-191, F44E5.1, kdp-1, eif-3.F, gvd-1, F45E12.5, ttr-35, F45G2.8, R119.3, R05D3.6, Y105E8A.11, coa-1, Y47H10A.4, C25H3.7, F54D5.7, C16C10.8, mpc-1, mrpl-54, mrpl-15, mpc-2, nhr-103, B0205.5,
glrx-5, F53F4.16, F28B3.6, sir-2.2, tin-10, F54A3.5, F55A12.2, coa-4, cox-18, K07A1.10, mrpl-24, Y116A8C.30, Y50D7A.10, C23G10.2, F28C6.8, lpl-1, T20D3.6, mrpl-32, mrps-21, nhj-1, F53A3.7, slc-36.2, icln-1, dylt-1, mrpl-23,
F25G6.8, Y74C10AL.2, cox-15, coa-7, hap-1, F58H1.8, K11D12.7, wah-1, mrpl-13, vps-22, sre-2, M04C9.1, znf-593, immp-2, mrpl-30, Y47G6A.22, cyc-2.1, tmem-208, glrx-3, mrps-27, mrpl-37, W10D9.3, emg-1, mrps-18.C, F17C8.8,
mrpl-19, R02D5.8, nduf-5, mrpl-53, glrx-22, nuaf-5, WBGene00008674, har-1, dnj-21, dnj-10, Y48E1C.4, hint-1, F09E5.3, mrps-11, bca-2, R144.12, C32E8.9, ndub-2, T09A5.5, taco-1, pfd-2, ndx-3, tomm-7, dph-5, mtp-18,
coa-6, mrpl-22, oxa-1, srx-70, mrps-14, mrps-5, Y39A1A.20, cytb-5.2, alkb-1, sre-1, mrpl-21, metl-18, ndab-2, Y82E9BR.14, C11D2.7, mrps-30, mrpl-1, F28B3.10, Y82E9BR.22, Y39B6A.34, mrps-2, R151.10, mrpl-50, ndx-4, ndub-10,
Y47G6A.21, M05D6.5, asg-2, F40A3.6, Y38F2AR.3, popl-5, C25H3.14, mrps-6, mrps-33, eif-3.K, tag-280, Y116A8C.27, F44E2.6, C30H6.8, cisd-1, mcat-1, rpl-23A.1, dnc-5, R04A9.3, cox-17, trpp-5, nfs-1, rplp-1, C16A3.5, F46B6.12
